GO term: aryl sulfotransferase activity
Species: Xenopus tropicalis
Database: Gene Ontology annotations
Description: Catalysis of the reaction: 3'-phosphoadenosine 5'-phosphosulfate + a phenol = adenosine 3',5'-bisphosphate + an aryl sulfate.
Identifier: GO:0004062
Synonyms: aryl sulphotransferase activity
Parent terms: is a sulfotransferase activity
Aspect: molecular function
Evidence codes: IBA biological aspect of ancestor

Genes annotated directly: enables, IBA (17):
axin1 LOC100145082 LOC100487424 LOC100493528 LOC100497405 LOC100497516 LOC116407545 LOC116407546 LOC116407547 LOC116407548 LOC779590 sult1a1 sult1b1 sult1c1 sult1c2 sult1c4 sult1e1
